microRNA set: blood vessel remodeling (GO:0001974)
Species: Rattus norvegicus
Database: miEAA, GO Annotations indirect mature

microRNAs (13):
- rno-miR-181a-5p
- rno-miR-150-5p
- rno-miR-206-3p
- rno-miR-203a-3p
- rno-miR-652-3p
- rno-miR-99a-5p
- rno-miR-494-3p
- rno-miR-320-3p
- rno-miR-1-3p
- rno-miR-218a-5p
- rno-miR-29a-3p
- rno-miR-29b-3p
- rno-miR-200a-3p
